# lateral septal nucleus, intermedio-ventral part

Organism: Mus musculus (genes given as human orthologs)
Source: Harmonizome dataset Allen Brain Atlas Adult Mouse Brain Tissue Gene Expression Profiles
Set type: tissue
Association: gene-tissue associations by differential expression of gene across tissues
Measurement: gene expression by in situ hybridization

High expression (827):
SGCD, OR2V2, LRRC38, DNAJC17, CBR4, SYT4, CWH43, RAB4B, IDUA, GTPBP1, FAM174C, GLT6D1, CPB1, GRPR, GPR149, AICDA, CREB1, CSRNP3, GBX1, C6orf15, ODF1, ANGPTL7, SPAG11B, TIFA, MBD5,
GDPD3, LEO1, C12orf60, SHOC1, SMC2, TGDS, TARBP2, CASP4, DYNLT5, RAB3B, ZSCAN20, DOCK5, NGFR, AGBL3, LANCL3, FAM185A, ALOXE3, RABIF, ELFN1, RNASE13, KCNK16, MALSU1, DENND6A, SIRT1, PCDHAC1,
RAB44, ZNF394, HPSE2, PTPRH, C1orf146, CCDC27, LPAR5, TP73, PIERCE2, OR4M1, CNGA4, CHAC1, KCTD20, BMX, FAM50A, KLRD1, ZBTB41, VWA5A, NPRL3, ZSWIM5, INSRR, VPS51, MYO1H, MEST, PILRA,
TMPO, NFATC3, DSCAM, KISS1R, OR51I2, TRAPPC14, RHBG, GTSF1L, TP53INP1, AGBL2, RFTN1, RAD51C, LINS1, GNRH1, PFN3, IPO9, FGF6, KIF3A, KCNJ2, C1QTNF3, BLOC1S2, TKTL1, CFAP20DC, ISG20, EVPL,
ENY2, CAPN7, KLHL36, ICA1L, NKAPD1, WNT7A, PPT1, ZFYVE26, C3orf18, SOS2, KCTD21, RALYL, ZBTB14, MZF1, ARFGEF2, ARHGAP4, FBP2, TCF3, ALDH3A1, RXFP3, ANKRD27, VPREB3, RFXANK, GPR65, POT1,
INSYN2A, SLC25A29, PRPF38A, PLXNB3, CLTRN, POPDC3, APOA1, XRN2, TMBIM4, IGBP1, WFDC9, TMEM179B, CABYR, PRPF40B, HOXA3, UBE2E1, COL11A2, EPS8L2, PTP4A3, LHX6, JAM3, TRPM7, ASB15, ADCK1, ALOX15,
TM4SF20, C14orf180, MRGPRE, EIF2AK2, EIF2A, NIPA2, AMIGO1, CTRL, CACNA2D2, SERPINB9, SERPINB2, SZRD1, FGFRL1, TMEM39B, CNN2, CCAR1, CECR2, ECT2, VAV1, MCHR1, ZFR2, MRPL57, PDGFRA, WSB1, OR1M1,
NUP88, BIRC2, COMMD4, DRC4, GRK1, NOM1, SLC32A1, LYPD8, SCN3A, UBE2Z, ARHGAP42, YTHDC1, EPHX2, C4orf36, ETNPPL, ZBTB20, CCNB3, GUF1, MARCHF1, NTAQ1, KDM5A, USP37, SCARB2, WDFY3, WDR33,
PIWIL2, TPO, KRT7, ACE2, ARMC10, HERC6, ALDH4A1, GLOD5, WBP1, MAJIN, ATG4A, LYPD6, ZFP90, RPS6KA4, PLA2G4F, OR51F2, SIX3, TEX22, CHRNA2, CYP24A1, AGRP, FAM114A2, AK2, NTRK1, URGCP,
CERS4, TAS2R42, EXOC3, P2RY6, BTBD6, PCNX3, KLHL21, CASP6, KLK12, TAC1, C19orf38, C4orf33, MFSD1, ACO1, NRP2, MDC1, RNF215, KLHL7, CTDP1, BPIFB6, VPS28, CCDC6, METTL16, ANKRD22, KCTD13,
CLPB, MAMSTR, CD79B, GRM7, MYO15A, PPIL1, CDH8, ITGA11, SLC17A9, OR51D1, PPARGC1A, SNX33, NRSN2, SRSF1, QPCTL, CHD8, CCNK, RNF20, SH3GL3, SLC13A1, NUP205, SMYD1, FRAT1, LTO1, ZNF488,
WT1, REG4, CSMD3, MNT, PBDC1, C17orf75, GOLGA7, SLC22A15, CLDN9, LRRC15, GAD2, FNDC9, TDRD7, OTOL1, NUDCD1, PTPN11, TLL2, ATG9B, ALDOB, PLAC8L1, ARHGAP27, ATP11B, ZNF778, CNGA2, CARTPT,
TMEM65, DISC1, TNFSF15, MRGPRG, FUCA2, TAS1R3, ASB9, HAS2, EPPIN, PABPN1, FXYD4, TAS1R1, TP53BP1, RXFP2, ACOT12, TM7SF3, GC, SRD5A1, CPLANE2, RSAD2, GAD1, NPHP3, SLC37A4, SLC17A4, MID2,
TMEFF2, CALML5, NALCN, TYMS, COQ4, UBR7, LIPK, TRMT10C, DDX59, SULF2, BAG4, TRPC4, HOXD10, OTOS, ANKRD13D, ZFP64, HTR4, GSTCD, HORMAD1, LENG9, OR8H1, TRA2B, MRPL50, TIMD4, KLRG1,
ZFP3, CERCAM, MARCHF7, LGALS12, NCAM1, SPMAP2L, SNAPC3, DNAJC19, CHAT, SLC4A3, TRIM42, DNTT, KDM2A, PDLIM5, CNTLN, SLC25A43, ANKRD65, REST, CD72, UPB1, PATZ1, ZDHHC17, VPS52, GALR2, CCDC121,
MYD88, RBM6, ATRIP, SERAC1, SP4, PARD3B, PCED1B, TSLP, UCKL1, SLC6A19, CLIP2, PGLS, NIPSNAP2, MSLN, EPM2AIP1, NPB, MUSTN1, CAV3, E2F5, ENTPD8, MRPL35, GINS3, DNAAF9, ORMDL1, HTR1A,
BCAP29, NUDT14, UNC79, GKAP1, ZNF296, OR6S1, AVPR1A, PRKN, SAR1A, ABCB10, PRIM1, VKORC1L1, HAUS6, ELMO1, TRIM40, ZSCAN21, SLC45A2, SLC6A1, ZC3H14, ODAM, SYNPO2L, BARD1, NRP1, MXD3, BARHL2,
CSPG4, QNG1, DUSP10, DIAPH3, CIMAP2, ITGAM, CHST7, AGER, ARRDC3, BIRC3, CD300LD, ASCL1, BANK1, UTP15, NMUR2, ACSF3, NMT1, AKAP8L, OR7C1, TRIQK, TEX56P, PCDHA11, HPS1, FUT7, GPR50,
NFRKB, OR2C1, PREX2, ZNF839, SPHK2, BAG2, TRHR, DCX, KLK10, IFI44L, OSBPL9, ADARB2, TLR7, FRMD8, PHYH, VIP, APOBR, ARHGAP28, TRPM6, CSF3R, AGR2, GUCY2F, RFLNB, CSPP1, MINAR2,
FHL1, OR51A7, RIMKLB, IL1B, ACSM5, SLC7A6OS, C16orf90, NUDT16, REV3L, BCL10, TPPP2, LOC100506944, HSPA13, TTC23L, ZMYND15, TRAF3IP2, NYNRIN, TSHZ2, GPR17, AWAT1, CHEK1, NCOA5, CLK2, RIPOR2, TMEM81,
PEMT, SF3B2, ETFB, PLEKHA8, MRPS11, KCNH6, COL6A1, TRAM1L1, DNAJB9, KLHL18, TXNDC2, SPACA3, RBM19, MAGOHB, PIERCE1, OR5I1, AOC2, ALCAM, MYDGF, HCAR1, PCNA, ZIC5, GABRG3, PPP1R14C, MAP1S,
MAU2, CD163, NT5E, FGF23, TACR1, NPHS2, TRIL, EED, ATP13A5, ARHGEF16, TBCE, LIMS1, ADGRG7, P3H3, CLEC1B, CCDC180, LTAP1, XPO1, SGCZ, TBPL2, GRK5, GTPBP4, ABCC6, CASD1, ERG,
OCLN, TMOD3, SRSF3, KLKB1, MED11, DICER1, CRK, DYDC2, WNT2, UTS2, TMEM240, CAPN6, TACR3, ISOC1, SERTAD4, UBE2U, GNG4, PRPF38B, IL17F, SNAPC4, PTGS1, CPSF4, LSM10, SF3B1, ADAM12,
GPRIN3, SEC61A2, PSME3, CEP55, HAPSTR1, ANXA9, EMP1, GRIK1, BMP4, PLPP7, NMRAL1, ABHD15, TAF4B, AATF, PDGFC, ADHFE1, IL17RD, RAB21, MESP1, KANK1, SHOC2, IRF8, GNAT2, PLIN1, BTLA,
LOC101928991, SEM1, LRRC19, MEI1, TRHDE, ADAMTS10, ASB7, ARRDC5, ZBTB5, GDF15, SFR1, CD300LF, NCKIPSD, DDX17, POLR1H, ARIH2, PRRC2C, LRRC18, SELENOO, IL36A, ADAP2, SNX13, HOXA10, SACK1B, COL4A3,
CAPZA3, PNOC, DCLRE1C, DDX50, KIDINS220, UNC5D, POU3F2, SPINDOC, RAB9A, BMF, MSH4, LRRC55, GTF2H3, SAP18, GPR83, GIMAP8, ISG20L2, MAP3K11, SREBF1, ELMOD3, SEMA3C, RNASEL, BPI, RNF103, ADH4,
STARD5, GPR88, TWIST2, ROPN1L, SH3BP5L, LFNG, GRID1, OXSR1, CPB2, PHTF1, RGS9BP, FANCL, CHST3, CYP3A7, PATL2, CEBPE, FOXD4, HMMR, ACTBL2, LPAR3, PHC1, ANXA10, ZBP1, IGSF6, MYOCD,
C12orf42, VAPB, TMEM238, POLQ, ERAP1, KMT5B, IFNLR1, SUPV3L1, CEP112, SELE, GRTP1, SH2D7, SAA2-SAA4, GATC, CST5, KLHL5, CST11, FAM161B, ZBTB35, C16orf54, ERCC6L, OVCA2, RPL10, TMED7, NGB,
WTIP, ATXN7L3B, TEDDM1, IDH2, SEMA5B, ZNF444, GABRG1, MST1, USP27X, NUP214, PHF13, TNFAIP6, GPR6, CBX7, ALG6, METTL27, HAP1, ZNF865, KLHL31, NFKBIZ, RPS23, VN1R4, GRAMD2B, RP2, PKN2,
DSC2, SEC61G, GPR158, CNOT9, HEXD, ATG16L2, POLR2K, ZNF655, SERPINB13, TXNDC17, COL11A1, SPMAP1, LRTM1, MACO1, MARK4, DYNC2LI1, ELF2, EFHC2, LSM12, DKK2, PCDHA4, HACL1, LAMA4, BAZ1A, SLF1,
LTBP1, ADRA2C, CNR1, NRIP2, CRNKL1, LMBR1, BTG4, NHERF1, PTPRS, UBAC1, LONRF3, CCL17, YTHDF2, IFITM3, EMC8, CNTN5, HS6ST3, PRSS21, ZNF780A, CD38, PYY, RNF186, CHRAC1, MOB1B, WFDC1,
CD300LB, HMGB4, DNAI4, PHC3, NTSR2, ARID5A, MRPL1, CGA, ZNF286A, CCSER1, RAD9A, GAB2, MAP6D1, SLC10A4, PGAP1, SNAPC5, ACKR3, ADAM29, ANAPC1, COP1, SARDH, MORC1, COX19, GPR33, TBX6,
RC3H1, RHBDL3, RIC8B, RER1, MTTP, OBSCN, CCL11, FGFBP1, ANKRD2, LRPAP1, SMURF2, CSN2, TTC12, FBXO47, SGMS1, MTNAP1, IBSP, PENK, AGBL1, GNPDA2, NME5, GNB3, PKD2L2, SGK2, BTN1A1,
HJV, EHMT2

Low expression (752):
MYBPHL, CHCHD5, TCF23, NUDT12, TMEM62, URB2, YOD1, TUFM, KRT31, MAPKAPK3, GTPBP3, TMEM106A, DNAI1, ITIH4, AFF1, RBMX, SLC25A20, DDX56, PSMD10, CGAS, CD70, CALU, EVC2, HOGA1, ICAM4,
LRG1, PRDX4, CABP2, FLNC, SCEL, PLEKHO1, CCDC191, CSRNP1, PIN1, MSL1, VNN1, NR6A1, CRIPT, ANTXR2, ATP2A3, FAM171A2, FBXO43, NPL, TGIF2, ABCC1, SLC36A3, PTGIR, PPP4R3B, LCAT, OR6A2,
MGST3, OSGEPL1, ABCB6, S1PR4, CSRP3, ADAMTSL4, FILIP1L, CTBS, CFAP276, LIN54, ATG7, DSN1, LRRC32, LUZP2, RAP1GAP2, LARP6, TLX3, PDE6B, HAUS3, SNX7, RXFP4, C1orf159, FAM78A, STAP2, RABL3,
JAKMIP2, ORC6, NAALADL1, IFI35, CHCT1, BRAP, CRLF1, TMEM217, FNIP2, GAS2, SACK1F, SNRPB2, SLC3A2, NAA20, ZNF638, C1QBP, EPG5, ERCC6L2, BPIFB1, ADIPOR1, SUN3, CCDC102A, C1R, RGP1, SI,
TAB3, CELA2A, MRPS24, TBC1D22A, TECRL, ZBTB11, RGS6, PARP10, SPDYA, S100A1, SLC4A1, MRPL55, STARD13, MON1A, CCDC182, RBM46, IL12A, STAT5A, HPS6, SLC28A2, COXFA4L3, TRMT13, ITPKC, RGS18, TRNAU1AP,
CRTAM, KIF6, GORAB, MKNK2, MRPL18, ANKRD9, GNB5, FSD2, MCM9, CIAPIN1, DOCK8, CLDN18, DNAJB14, DBH, ZFP2, CEP85, SPAM1, MLYCD, MYO7A, PHF21A, CCDC174, PDE6C, GALK2, TCF19, EMILIN2,
TOMM22, SLC13A4, SH3BGRL2, ISM1, WDR31, DDX51, FGD4, SFTPD, VSIG1, DESI2, GIMAP1-GIMAP5, HYCC2, PAX5, UBE2B, FOXO4, STAB2, SNF8, METRNL, ABCD2, B9D2, PUS7L, TRAPPC2, COMMD9, PRMT7, NKPD1,
TIMM17B, AMPD1, ACOX2, ANG, SLC38A11, UBA3, UGT1A4, FBLN5, GPR132, NCF1, CIPC, NUP62, CCDC22, PAQR9, BCL2L13, AHDC1, EDARADD, WARS2, ENTR1, MME, EXTL2, GLRA4, TMIGD1, LIG3, PLAA,
ITIH1, EPPK1, UGGT1, TNKS2, REL, ZNF322, LRRN4CL, UBE2R2, PXMP4, TIRAP, TMEM230, BRI3, WDR70, CKMT2, AGMAT, SARM1, AGPS, MTPAP, MOB3C, SSNA1, DTX2, POFUT1, DCAF6, CDKN3, HDDC2,
PSMD11, PRPF8, RPL27, OTUD7B, POU4F2, MLEC, ZFAT, RNF112, SLX4IP, MARCHF10, TMEM87A, GFOD1, PRKAA1, IDI1, CCDC14, TIMM10B, BFAR, ALKBH2, TTF2, PSTPIP1, GEMIN6, IQUB, BCL2L11, VTI1A, OR4D6,
COASY, CCDC8, MYO5C, SATB2, ANKRD29, DOCK7, SYDE1, DHX37, FMC1, PDZD8, DGLUCY, CUL9, ARMC7, C10orf71, ITPKB, FDXR, ZNF787, ZC3HAV1, CDCP2, FBXL9P, PDCD2, CD40, TUBAL3, NOC4L, C1QTNF12,
PTPN22, RBPMS2, PSD4, SNAP91, TMEM208, ELP4, TMEM52B, CCDC39, HAGH, NDUFAF3, MTUS1, DDX49, UBE2G1, DRG2, PAX4, HMBOX1, TUFT1, ZNF526, TBX22, GPR183, CCDC198, LSG1, CYB5R4, RXRB, TANGO6,
COX17, ECM1, BBOF1, LGALS4, CARMIL2, TLR5, GCDH, SLC16A1, HLCS, B3GNT4, RNF185, TMEM60, SALL2, NLRP6, NMNAT1, TAT, DCAF17, IL12RB1, SRP54, SLFN12L, DAXX, FIBIN, SLC22A12, DPCD, ERCC3,
FOXR2, RP1, KERA, APBB2, FAM89A, DCLK1, VAV2, WDR89, LETM1, DDX20, YTHDF1, QRFPR, KRT80, ACSM4, CCR9, COMMD5, FADD, CSAD, GNG3, GLE1, GGH, TRMO, PRSS38, MS4A5, BRCC3,
SCNN1B, ST3GAL5, TMEM205, ZDHHC8, RBM38, TAMM41, C2CD3, RS1, CAPN3, PRPH, ARHGEF2, ZNF18, RFX7, ATP6V0A4, DAZAP2, TTLL7, PSMD7, NVL, SLC35G1, SCYL3, SLC60A2, TEX2, ABHD16B, DMGDH, PPP2R3C,
RBKS, ABLIM2, SORD, CPD, OTUD6B, PXN, ZNF426, USP35, KPNA3, CD40LG, PRICKLE3, CLVS2, GNAT1, PSRC1, TEPSIN, LRRN4, NIM1K, CELSR2, SMYD4, ORAI1, TRIAP1, SPOUT1, ICA1, CAV2, RHOBTB1,
MAGEA10, TGM1, MICU1, C1orf74, SNX2, COXFA4L2, ENPP1, TEKT5, STEAP4, RASA3, SERTAD3, MRPS18B, AMMECR1L, DOK4, TNFSF12, CRP, BTK, UBAP1, SCUBE1, SAMD15, UNC50, ELOVL4, SULT1B1, THNSL1, MTR,
C1QL4, BUD23, SPPL2C, AIRE, COQ10A, FAAP24, LDAF1, HS6ST1, ADAMTS17, MYORG, TMEM150B, TTLL11, UPP1, ROMO1, TRIM54, SPP2, CTSE, LRRC34, NECAB3, DLC1, OSGIN2, RIGI, NAPSA, CASP14, GTPBP10,
MELTF, MUTYH, AP4B1, HDHD3, YIPF6, HOXD1, ULK4, IFNG, INSR, SUSD1, ZNF507, KCNA10, CNDP2, ADGRF3, CRISP1, RSRC1, ANGPT2, TNMD, ANAPC11, TMEM98, ARHGAP44, IKBKB, ASF1A, APOA4, PDGFA,
AKT1S1, PLA2G4B, A4GNT, ABCF1, MRPL53, GATAD2A, ZBTB48, DDX46, RTN2, CHEK2, HNF1B, SIX1, IKZF5, EID2, HDHD2, CCL21, CAPN9, SLC27A3, C1QTNF5, NCDN, CITED2, YBX3, IL1R1, MFAP4, DDX11,
ZBTB18, TEX30, NAIF1, VPS18, SEC23A, WASHC5, NXPE3, ATP8B1, RGS19, AIMP1, CCDC148, GNA13, FBLN7, PANK1, DAB2, VGLL4, ZNF217, CKB, MED22, FSAF1, TRAPPC6B, RBBP4, PLK1, ZNF613, GANC,
TEP1, KCNQ2, CBY2, IL12B, RPUSD1, KIF1C, MRPL17, RPS6KA6, APOA2, RHBDF2, SCUBE3, PTGR1, UMOD, FGB, NFKBIB, SERINC2, PMS2, SLC25A45, AP3S2, RBM26, ZNF473, TXNL4A, YRDC, MRPL24, RPA3,
OCSTAMP, NAPG, TEX55, POLR2J, ZBTB4, WDR7, ATP6V1F, RCOR1, PCBD1, IGFBP1, CDC34, TFDP2, TPRG1, ADCY9, CCNI, SLC9A3, LKAAEAR1, NPM2, SLC39A8, DPP7, RHOV, NR2F1, SLC30A3, DHX36, CIITA,
RAB11B, SLC12A8, TUSC1, AGFG2, MRRF, ACBD7, SYTL1, DFFA, TPP1, PABPC1, SYNCRIP, TMEM184C, RAD54L2, CDV3, C2orf80, NFIB, SLC25A22, NOX3, PRX, SAE1, RWDD3, FHIP1A, ALG1, FITM2, MARCHF5,
STON2, PABPC1L, SUGCT, AGTR1, CD96, LEFTY1, OSM, DUOXA2, ADPRHL1, IPPK, SPATA33, F5, NUP37, FBXO16, TUBB1, FARP1, FKBP7, EDEM3, CYP1A2, BMP8A, HOXB9, PRSS12, NOBOX, SCX, NKAPL,
RHOD, NSRP1, LCLAT1, ZNF623, TREML2, TTC9C, ADAM32, DIRAS2, ZKSCAN3, CLIP1, SNPH, CMKLR1, ARAP3, PPIB, EPPIN-WFDC6, SECISBP2, CYTH4, RBFA, STAP1, TDRD9, PSCA, RBM48, CLIC3, HTRA3, PNPLA3,
ADRB2, C8orf33, DIABLO, CENATAC, OLIG3, YPEL5, SKIC2, SUGT1, TNK1, RNF126, ZKSCAN5, PAPOLB, CD177, TTI2, TAF7L, LTBR, SLC25A53, NDUFS4, F13B, SCFD2, OR52J3, PELP1, DCP2, UQCR11, TMT1A,
CDK2AP1, PC, LYPLA2, GLIPR2, KLB, SASH3, LCORL, PRSS36, PLA2G5, MPHOSPH8, TOMM34, GPR4, MESP2, PROSER1, TPT1, AK4, GSTK1, PIGC, NMI, ZNF112, ABCB8, TFIP11, NCAPD2, TUBD1, ZNF106,
ABHD14A, ANKRD33, ETV1, DSP, COQ8A, CARS1, RPGRIP1, ENO1, ACTC1, TNNT3, ADAT2, POLA2, FAM178B, XPOT, DAPK3, THBS1, BFSP2, PHLDA2, OR7C2, TRIM28, H2BC18, OR13D1, PLAG1, ZSCAN5B, ZNF317,
HFE, TRMT5, ARTN, SMARCC1, MFAP1, FOXH1, STON1, NSMF, PRR15, UGT2A3, ANGEL1, APEX1, APAF1, SLC17A2, PLA2G2C, CCNA1, ATP6V0D2, INTS6L, GUK1, SH3GL2, OSBP, NIBAN2, POLR2H, CARNMT1, CDR2,
F11, RASSF3
